Organism: Drosophila melanogaster
Source: FlyBase gene groups

Members (4):
Roc1a, SkpA, slmb, Cul1

Gene group: Scf-slmb ubiquitin ligase complex (SCF-SLMB)
Identifier: FBgg0000894
